# protein/peptide modification: normal

Organism: Saccharomyces cerevisiae S288C
Source: Saccharomyces Genome Database phenotype annotations

The covalent modification of a specified protein.

Genes whose perturbation gives this phenotype (12):
- ATG18 (phosphoinositide binding protein ATG18): reduction of function, classical genetics, nitrogen starvation, pro-aminopeptidase I (API) is processed to mature API PMID:16876790
- ATG21 (Atg21p): reduction of function, classical genetics, nitrogen starvation, pro-aminopeptidase I (API) is processed to mature API PMID:16876790
- ATG23 (Atg23p): null, classical genetics, nitrogen starvation, pro-aminopeptidase I (API) is normally processed to mature API after delivery to the vacuole via aut PMID:14504273
- ATG26 (sterol 3-beta-glucosyltransferase): null, classical genetics, nutrient-rich medium, pro-aminopeptidase I (API) is processed to mature API PMID:17012830
- ATG31 (Atg31p): null, classical genetics, nitrogen starvation, pro-aminopeptidase I (API) is processed to mature API PMID:17362880; null, classical genetics, nutrient-rich medium, pro-aminopeptidase I (API) is processed to mature API PMID:17362880
- ATG7 (Atg7p): reduction of function, classical genetics, nitrogen starvation, pro-aminopeptidase I (API) is normally processed to mature API after delivery to the vacuole via aut PMID:12965207
- PIK1 (1-phosphatidylinositol 4-kinase): repressible, classical genetics, alpha-factor (3 uM), activation-related dual phosphorylation unchanged (compare to Fus3p) PMID:20542006
- STT4 (1-phosphatidylinositol 4-kinase STT4): repressible, classical genetics, alpha-factor (3 uM), activation-related dual phosphorylation unchanged (compare to Fus3p) PMID:20542006
- VPS51 (Vps51p): null, classical genetics, nitrogen starvation, pro-aminopeptidase I (API) is normally processed to mature API after delivery to the vacuole via aut PMID:12446664
- VPS52 (Vps52p): null, classical genetics, nitrogen starvation, pro-aminopeptidase I (API) is normally processed to mature API after delivery to the vacuole via aut PMID:12446664
- VPS53 (Vps53p): null, classical genetics, nitrogen starvation, pro-aminopeptidase I (API) is normally processed to mature API after delivery to the vacuole via aut PMID:12446664
- VPS54 (Vps54p): null, classical genetics, nitrogen starvation, pro-aminopeptidase I (API) is normally processed to mature API after delivery to the vacuole via aut PMID:12446664
